# comprising

Organism: Homo sapiens
Source: Harmonizome dataset GeneRIF Biological Term Annotations
Set type: biological term
Association: gene-biological term associations from literature-supported statements describing functions of genes
Measurement: association by literature curation

Genes (177):
ABCA4, ABL1, ADAMTS13, ADORA2A, ADRA2C, AFDN, AFP, AGER, AKAP13, ALPL, ANKK1, APOE, APOH, AR, ARAP3, ATM, ATP5PD, AURKA, BACE1, BBS10, BBS12, BCL2, BGLAP, BIRC5, BRAF,
BRD3, BTK, C1R, C4BPB, CACNA1D, CAMK4, CASP8, CCKBR, CDH1, CFTR, CHGA, CHI3L1, CLEC4G, CLEC4M, COL1A1, COMT, CPB2, CPSF6, CRB2, CREB1, CRP, CTF1, CTSD, CXCL8, CXCR1,
CXCR2, CYP17A1, DICER1, DNM1, DOCK1, EGFR, ELMO1, ELP3, EP300, EPO, ERBB2, ESR1, EVC, EVC2, F11, F8, FADD, FAS, FLT1, FOXA1, FST, FTO, GAD1, GAST, GATA1,
GATA3, GEMIN5, GOSR1, GP1BA, GRB2, GYS1, HDAC1, HDAC2, HDAC3, HMGA2, HOXA9, HSF2, IAPP, ICMT, IFRD1, IFRD2, IGF1, IGFBP6, IKBKE, IL12A, IL6, ITGB3, JAG1, JAK2, JUN,
KCTD2, LAMB3, LAT, LCK, LDLR, LGALS1, LHCGR, LINC01587, LMNA, LTF, MAP1B, MAP3K1, MAPK1, MAPK3, MBNL2, MED25, MIR34A, MIRLET7A1, MKKS, MOG, MT-CO1, MTOR, NAA10, NCOR1, NCOR2,
NFKB1, NKX2-5, NOTCH2, NTNG2, OFD1, OXT, PARP1, PDIA3, PECAM1, PGR, PKNOX1, PNPLA6, PPP2R1A, PQBP1, PRKD3, PRNP, PROC, PTS, RAC1, RAF1, RINT1, RIPK1, RNF2, RNLS, RPSA,
SLC22A5, SMAD1, SMAD3, SOX9, SP1, SPP1, STK32B, STX18, TAPBP, TET1, TGFB1, TLE1, TLR2, TLR4, TLR6, TLR9, TNFSF12, TNNT2, TP53, TSHR, VDR, VTN, VWF, WFS1, XRCC1,
ZFPM1, ZW10
